Gene list: PMC2720262__F1
Species: Homo sapiens
Database: Harmonizome dataset PFOCR Pathway Figure Associations 2023
Description: Summary of consequences on signal transduction and brain architecture of conditional Pten or Pdk1 deletion, alone or in combination (Pathway Figure Optical Character Recognition, )
Study: PMC2720262
Link: https://pfocr.wikipathways.org/figures/PMC2720262__F1.html
Set type: pathway

Genes (10):
TSC1 PTEN GSK3B MTOR RHEB RS1 GSK3A PDK1 IRS1 TSC2
